LINC02626
Homo sapiens, Enrichr library lncHUB lncRNA Co-Expression

Set type: genes whose expression correlates most with the named gene across public RNA-seq samples
Resource: https://amp.pharm.mssm.edu/lnchub/

Genes (100):
- GOLGA6C (golgin A6 family member C)
- NAT9 (N-acetyltransferase 9)
- FAM156A (family with sequence similarity 156 member A)
- SAPCD1 (suppressor APC domain containing 1)
- NDUFA2 (NADH:ubiquinone oxidoreductase subunit A2)
- SPSB3 (splA/ryanodine receptor domain and SOCS box containing 3)
- RHOT2 (ras homolog family member T2)
- SLC35G3 (solute carrier family 35 member G3)
- USP50 (ubiquitin specific peptidase 50)
- CDK3 (cyclin dependent kinase 3)
- RAD9A (RAD9 checkpoint clamp component A)
- CENPT (centromere protein T)
- HEXD (hexosaminidase D)
- TBC1D3L (TBC1 domain family member 3L)
- NPIPA2 (nuclear pore complex interacting protein family member A2)
- PAXX (PAXX non-homologous end joining factor)
- NEIL1 (nei like DNA glycosylase 1)
- CPSF4L (cleavage and polyadenylation specific factor 4 like)
- ERMARD (ER membrane associated RNA degradation)
- APBB3 (amyloid beta precursor protein binding family B member 3)
- LUC7L (LUC7 like)
- PFDN6 (prefoldin subunit 6)
- TMEM208 (transmembrane protein 208)
- TBC1D3H (TBC1 domain family member 3H)
- WASHC1 (WASH complex subunit 1)
- TBC1D3I (TBC1 domain family member 3I)
- OXLD1 (oxidoreductase like domain containing 1)
- SELENOO (selenoprotein O)
- TRMU (tRNA mitochondrial 2-thiouridylase)
- C3orf62 (chromosome 3 open reading frame 62)
- KLHDC4 (kelch domain containing 4)
- TRPT1 (tRNA phosphotransferase 1)
- MTG1 (mitochondrial ribosome associated GTPase 1)
- TRMT112 (tRNA methyltransferase activator subunit 11-2)
- PILRB (paired immunoglobin like type 2 receptor beta)
- PAM16 (presequence translocase associated motor 16)
- PJVK (pejvakin)
- MRPL41 (mitochondrial ribosomal protein L41)
- TAFAZZIN (tafazzin, phospholipid-lysophospholipid transacylase)
- ANKS3 (ankyrin repeat and sterile alpha motif domain containing 3)
- TEN1-CDK3 (TEN1-CDK3 readthrough (NMD candidate))
- PMFBP1 (polyamine modulated factor 1 binding protein 1)
- TBC1D3G (TBC1 domain family member 3G)
- METTL17 (methyltransferase like 17)
- TAAR5 (trace amine associated receptor 5)
- NDUFB1 (NADH:ubiquinone oxidoreductase subunit B1)
- CENATAC (centrosomal AT-AC splicing factor)
- ATP5PD (ATP synthase peripheral stalk subunit d)
- INO80E (INO80 complex subunit E)
- TBC1D3K (TBC1 domain family member 3K)
- ZNF692 (zinc finger protein 692)
- CHKB (choline kinase beta)
- AGAP4 (ArfGAP with GTPase domain, ankyrin repeat and PH domain 4)
- OR4K2 (olfactory receptor family 4 subfamily K member 2)
- COMMD4 (COMM domain containing 4)
- SLC35G5 (solute carrier family 35 member G5)
- MRPL55 (mitochondrial ribosomal protein L55)
- QTRT1 (queuine tRNA-ribosyltransferase catalytic subunit 1)
- BLOC1S1 (biogenesis of lysosomal organelles complex 1 subunit 1)
- NDUFB8 (NADH:ubiquinone oxidoreductase subunit B8)
- LENG1 (leukocyte receptor cluster member 1)
- SLC25A28 (solute carrier family 25 member 28)
- NPIPA8 (nuclear pore complex interacting protein family member A8)
- TBC1D3C (TBC1 domain family member 3C)
- RAB24 (RAB24, member RAS oncogene family)
- BRICD5 (BRICHOS domain containing 5)
- SFXN4 (sideroflexin 4)
- PNKP (polynucleotide kinase 3'-phosphatase)
- LSMEM2 (leucine rich single-pass membrane protein 2)
- ARL6IP4 (ARF like GTPase 6 interacting protein 4)
- PRPF39 (pre-mRNA processing factor 39)
- CHMP2A (charged multivesicular body protein 2A)
- EME2 (essential meiotic structure-specific endonuclease subunit 2)
- GADD45GIP1 (GADD45G interacting protein 1)
- CDK10 (cyclin dependent kinase 10)
- FAM156B (family with sequence similarity 156 member B)
- MRPL27 (mitochondrial ribosomal protein L27)
- NDUFA3 (NADH:ubiquinone oxidoreductase subunit A3)
- TBC1D3F (TBC1 domain family member 3F)
- SLC35G4 (solute carrier family 35 member G4)
- PET100 (PET100 cytochrome c oxidase chaperone)
- PTGES3L-AARSD1 (PTGES3L-AARSD1 readthrough)
- EDF1 (endothelial differentiation related factor 1)
- AARSD1 (alanyl-tRNA synthetase domain containing 1)
- TBC1D3 (TBC1 domain family member 3)
- CLASRP (CLK4 associating serine/arginine rich protein)
- NPIPB7 (nuclear pore complex interacting protein family member B7)
- PROP1 (PROP paired-like homeobox 1)
- SNRNP35 (small nuclear ribonucleoprotein U11/U12 subunit 35)
- FAM193B (family with sequence similarity 193 member B)
- ATP5MK (ATP synthase membrane subunit k)
- OGFOD2 (2-oxoglutarate and iron dependent oxygenase domain containing 2)
- TMEM225 (transmembrane protein 225)
- ZNHIT1 (zinc finger HIT-type containing 1)
- MXD3 (MAX dimerization protein 3)
- CCDC12 (coiled-coil domain containing 12)
- MRPL22 (mitochondrial ribosomal protein L22)
- PABPN1 (poly(A) binding protein nuclear 1)
- EXOSC1 (exosome component 1)
- PTOV1 (PTOV1 extended AT-hook containing adaptor protein)
